response to magnetism (GO:0071000)
Rattus norvegicus, miEAA, GO Annotations indirect mature

microRNAs (1):
- rno-miR-145-5p
